GO term: mesoderm migration involved in gastrulation
Species: Xenopus laevis
Database: Gene Ontology annotations
Description: The migration of mesodermal cells during gastrulation to help establish the multilayered body plan of the organism.
Identifier: GO:0007509
Parent terms: is a mesodermal cell migration; is a cell migration involved in gastrulation; is a tissue migration; part of mesoderm formation
Aspect: biological process
Evidence codes: IMP mutant phenotype; ISS sequence or structural similarity

Genes annotated directly (4):
- cxcl12.L (C-X-C motif chemokine ligand 12 L homeolog): acts upstream of or within, IMP PMID:17239342
- cxcr4.L (C-X-C motif chemokine receptor 4 L homeolog): acts upstream of or within, IMP PMID:17239342
- cxcr4.S (C-X-C motif chemokine receptor 4 S homeolog): acts upstream of or within, ISS
- p2ry4.L (pyrimidinergic receptor P2Y, G-protein coupled, 4 L homeolog): acts upstream of or within, IMP PMID:30069871
